# abnormal cerebellum dentate nucleus morphology

Organism: Mus musculus (genes given as human orthologs)
Source: Harmonizome dataset MPO Gene-Phenotype Associations
Set type: phenotype
Association: gene-phenotype associations from phenotyping studies of knockout mice
Measurement: association by various assays depending on phenotype

any structural anomaly of the largest and most lateral of the deep cerebellum nuclei; it receives axons of Purkinje cells in the lateral cerebellar hemisphere (neocerebellum) and receives its afferents from the premotor cortex and the supplementary motor cortex through the pontocerebellar system, and its efferents project through the superior cerebellar peduncle and is a major source of its fibers (Mammalian Phenotype Ontology, MP_0009980)

Genes (1):
SLC9A1

Link: http://www.informatics.jax.org/searches/Phat.cgi?id=MP:0009980
